HEPATOBLASTOMA
Homo sapiens, Enrichr library ClinVar 2025

Set type: genes associated with a disease
Resource: https://www.ncbi.nlm.nih.gov/clinvar/

Genes (13):
CTNNB1, DHCR7, FANCM, FGFR3, FLCN, GBA1, KCTD11, KDR, LDLR, PROC, SLX4, TP53, VHL
